epithalamus
Danio rerio, Alliance of Genome Resources curated wild-type expression

Brain structure which is part of the diencephalon and consists of the dorsal and ventral nuclei of the habenula, and two dorsal outgrowths, the epiphysis and the saccus dorsalis. From Neuroanatomy of the Zebrafish Brain.

Identifier: ZFA:0000509
Parent terms: is a anatomical entity; is a multi-tissue structure; part of diencephalon
Child terms with annotated genes: habenula (223); saccus dorsalis (5); pineal complex (623)
Aspect: zebrafish anatomy
Further genes annotated only to more specific terms: 774

Genes expressed here (37):
- pitx2 (paired-like homeodomain 2): (Segmentation:20-25 somites, RNA in situ) PMID:17678853; (Segmentation:20-25 somites, RNA in situ) PMID:18385257; 1 more
- wnt3a (wingless-type MMTV integration site family, member 3A): (Hatching:Long-pec, RNA in situ) PMID:26713625; (Hatching:Long-pec, RNA in situ) PMID:22180728; 2 more
- wnt8b (wingless-type MMTV integration site family, member 8b): (Pharyngula:Prim-5, RNA in situ) PMID:26713625
- kctd12.1 (potassium channel tetramerization domain containing 12, tandem duplicate 1): (Pharyngula:Prim-25, RNA in situ) PMID:19363156
- oprk1 (opioid receptor, kappa 1): (Adult, RNA in situ) PMID:16842913
- neurog1 (neurogenin 1): (Pharyngula:Prim-25, RNA in situ) PMID:27387288
- sec61b (SEC61 translocon subunit beta): (Pharyngula:High-pec, RNA in situ); (Hatching:Long-pec, RNA in situ)
- barhl2 (BarH like homeobox 2): (Segmentation:10-13 somites, RNA in situ) PMID:16448861; (Pharyngula:Prim-25, RNA in situ) PMID:16448861; 1 more
- npy8br (neuropeptide Y receptor Y8b): (Pharyngula:Prim-5, RNA in situ) PMID:15891072
- oprd1b (opioid receptor, delta 1b): (Adult, RNA in situ) PMID:17170080
- fgf8a (fibroblast growth factor 8a): (Pharyngula:Prim-15, RNA in situ) PMID:19397905; (Pharyngula:Prim-5, RNA in situ) PMID:19146810; 2 more
- nr4a3 (nuclear receptor subfamily 4, group A, member 3): (Pharyngula:Prim-25, RNA in situ) PMID:17997606
- wnt10b (wingless-type MMTV integration site family, member 10b): (Larval:Protruding-mouth, RNA in situ) PMID:26713625; (Hatching:Long-pec, RNA in situ) PMID:26713625
- cadm2a (cell adhesion molecule 2a): (Larval:Day 5, immunohistochemistry) PMID:21456004
- wnt7aa (wingless-type MMTV integration site family, member 7Aa): (Pharyngula:Prim-5, RNA in situ) PMID:26713625; (Hatching:Long-pec, RNA in situ) PMID:26713625; 1 more
- wnt4 (wingless-type MMTV integration site family, member 4): (Larval:Protruding-mouth, RNA in situ) PMID:26713625; (Pharyngula:Prim-5, RNA in situ) PMID:26713625; 1 more
- pou4f1 (POU class 4 homeobox 1): (Segmentation:14-19 somites, RNA in situ) PMID:27387288; (Pharyngula:High-pec, RNA in situ) PMID:17507550; 3 more
- npy8ar (neuropeptide Y receptor Y8a): (Pharyngula:Prim-25, RNA in situ) PMID:15891072; (Hatching:Pec-fin, RNA in situ) PMID:15891072; 6 more
- neurod4 (neuronal differentiation 4): (Pharyngula:Prim-25, RNA in situ) PMID:27387288
- cxcr4b (C-X-C motif chemokine receptor 4b): (Pharyngula:Prim-5, RNA in situ) PMID:24528677; (Pharyngula:Prim-5, RNA in situ) PMID:27387288; 4 more
- axin2 (axin 2 (conductin, axil)): (Larval:Protruding-mouth, RNA in situ) PMID:17678853; (Pharyngula:Prim-15, RNA in situ) PMID:17678853; 9 more
- wnt7ba (wingless-type MMTV integration site family, member 7Ba): (Hatching:Long-pec, RNA in situ) PMID:26713625; (Pharyngula:Prim-5, RNA in situ) PMID:26713625; 1 more
- foxg1a (forkhead box G1a): (Hatching:Long-pec, RNA in situ) PMID:38378191
- dbx1b (developing brain homeobox 1b): (Pharyngula:Prim-5, RNA in situ) PMID:26116173; (Pharyngula:Prim-15, RNA in situ) PMID:26116173; 1 more
- gria4a (glutamate ionotropic receptor AMPA type subunit 4a): (Pharyngula:Prim-5, RNA in situ) PMID:18224707
- cadm3 (cell adhesion molecule 3): (Larval:Day 5, immunohistochemistry) PMID:21456004
- pcdh9 (protocadherin 9): (Pharyngula:Prim-5, RNA in situ) PMID:19616130
- lft1 (lefty1): (Segmentation:14-19 somites, RNA in situ) PMID:9847237; (Segmentation:10-13 somites, RNA in situ) PMID:10375514; 9 more
- smad3b (SMAD family member 3b): (Pharyngula:Prim-25, RNA in situ) PMID:12112463
- ndr2 (nodal-related 2): (Segmentation:20-25 somites, RNA in situ) PMID:18385257
- limk1a (LIM domain kinase 1a): (Pharyngula:Prim-5, RNA in situ) PMID:17300993
- wnt7bb (wingless-type MMTV integration site family, member 7Bb): (Hatching:Long-pec, RNA in situ) PMID:26713625; (Larval:Protruding-mouth, RNA in situ) PMID:26713625; 1 more
- limk2 (LIM domain kinase 2): (Pharyngula:Prim-5, RNA in situ) PMID:17300993
- wnt1 (wingless-type MMTV integration site family, member 1): (Pharyngula:Prim-25, RNA in situ) PMID:19397905; (Hatching:Long-pec, RNA in situ) PMID:26713625; 3 more
- wnt3 (wingless-type MMTV integration site family, member 3): (Pharyngula:Prim-5, RNA in situ) PMID:26713625; (Larval:Protruding-mouth, RNA in situ) PMID:26713625; 1 more
- pax6a (paired box 6a): (Hatching:Long-pec, RNA in situ) PMID:19397905; (Pharyngula:Prim-25, RNA in situ) PMID:27387288
- robo1 (roundabout, axon guidance receptor, homolog 1 (Drosophila)): (Pharyngula:Prim-15, immunohistochemistry) PMID:25490391
